Organism: Drosophila melanogaster
Source: GTRD 18.06 (part 2 of 2)
Method: at least one ChIP-seq meta-cluster of the factor in the promoter, -1000 to +100 bp from the transcription start site

Bound genes, continued:
Fsn, ftz-f1, Fuca, FucT6, Fur1, fwd, fwe, fy, fz, fz2, fzr, fzy, g, G9a, GAA1, Gabat, GABPI, Gadd45, galectin, Galk, galla-1, galla-2, Galphai, Galphao, Galphaq,
Galphas, Galt, gammaTub37C, GAPcenA, Gapvd1, garz, gas, GatA, GatB, gb, gbb, Gbeta13F, Gbeta5, Gbeta76C, Gbs-70E, GC1, GCC185, Gclc, Gclm, Gcn2, GCS2alpha, GCS2beta, Gdap2, gdl, gdl-ORF39,
Ge-1, GEFmeso, gek, gem, Gen, Gga, Ggamma1, ghi, gig, Gint3, Gip, Girdin, gish, Git, Gk2, gkt, GLaz, GlcAT-I, GlcAT-S, GlcT, glec, Glg1, Gli, GlnRS, glo,
Glo1, glob1, GLS, glu, GluProRS, Glut4EF, Glyp, GlyRS, Glys, GM130, Gmap, Gmd, Gmer, Gnf1, Gnpat, Gnptab, gny, goe, Golgin104, Golgin97, Gos28, Got1, Got2, Gp150, Gp93,
Gpat4, Gpdh1, GPHR, gpp, Gprk1, Gprk2, Gr97a, Graf, GramD1B, grass, grau, grh, Grip, Grip71, Grip84, Grip91, grn, grnd, gro, grp, Grp170, grsm, gsb, Gsc, GstD1,
GstD11, GstE12, GstE14, GstE3, GstE6, GstE7, GstO1, GstO2, GstZ1, GstZ2, gudu, Gug, gukh, gus, gw, GXIVsPLA2, Gyc76C, Gycbeta100B, Gyf, gzl, H, H15, Hacd2, Hacl, hang,
Haspin, Hat1, hay, HBS1, Hcf, Hcs, HDAC1, HDAC3, HDAC4, HDAC6, hdly, hdm, HEATR2, hebe, heca, Hecw, heix, Hem, HemK1, HemK2, Hen1, hep, heph, her, HERC2,
Herp, Hers, Hexim, Hexo2, HGTX, Hibch, hid, Hil, HINT1, HIP, HIP-R, Hip1, Hipk, HIPP1, Hira, His2Av, His3.3A, His3.3B, His4r, HisCl1, HisRS, hiw, Hmgcl, Hmgcr, HmgD,
Hmgs, HmgZ, Hml, Hmt-1, Hmt4-20, Hmu, hng1, hng2, HnRNP-K, hog, homer, hop, Hou, how, HP1c, HP1D3csd, HP5, Hpf1, Hph, hpo, hppy, Hpr1, HPS1, HPS4, Hr3,
Hr38, Hr39, Hr96, Hrb87F, Hrb98DE, hrg, hrm, Hrs, Hs2st, Hs6st, Hsc70-3, Hsc70-4, Hsdl2, Hsepi, Hsf, Hsp110, Hsp23, Hsp26, Hsp60A, Hsp68, hth, htk, HtrA2, hts, htt,
Hus1-like, HUWE1, Hyccin, hyd, Hydr1, hyx, I-2, Ice1, Ice2, ics, Ide, Idgf2, Idgf3, Idgf6, Idh, Idh3a, Idh3b, Idh3g, Idi, if, ifc, Ifrd1, IFT43, IFT52, Ih,
ihog, IKKbeta, IKKepsilon, IleRS, IleRS-m, Ilk, Ilp5, IM18, imd, inaE, inc, Incenp, Indy, Ing3, Ino80, Inos, INPP5E, InR, IntS12, IntS3, IntS4, IntS6, IntS8, inv, Invadolysin,
Ip259, IP3K2, Ip6k, IPIP, Ipp, Ir31a, Ir48c, Ir60b, Ir60e, Irbp18, Irc, Ire1, Irk1, Irk3, Irp-1A, Irp-1B, Iru, Isha, Iswi, Itgbn, ITP, jagn, janA, janB, jar,
Jarid2, Jasper, jb, jet, Jheh1, Jheh2, jigr1, JIL-1, jing, JMJD4, JMJD7, Jon25Bi, Jon65Ai, Josd, jp, Jra, jtb, JTBR, jub, jumu, Jupiter, jvl, Kank, Kap-alpha1, Kap3,
Karybeta3, Kat60, kat80, Kaz, Kdm2, Kdm3, Kdm4B, Kdm5, kdn, Kdsr, Keap1, Kebab, kek1, kek5, kel, ken, Khc, Khc-73, kibra, Kif3C, kin17, kis, kkv, klar, KLHL18,
Klp10A, Klp64D, Klp67A, Klp68D, Klp98A, klu, Kmn2, kmr, kn, koi, Kots, KP78a, KP78b, Kpc1, Kpc2, Kr-h1, Kr-h2, kra, kraken, kri, krimp, Krn, krz, ksh, ksr,
kto, Ku80, kug, kuk, kune, kuz, Kyat, kz, l(1)10Bb, l(1)G0004, l(1)G0196, l(1)G0289, l(1)G0320, l(1)G0469, l(2)05714, l(2)34Fd, l(2)37Bb, l(2)dtl, l(2)gd1, l(2)gl, l(2)k01209, l(2)k09022, l(2)k09913, l(2)k10201, l(2)SH0834,
l(3)04053, l(3)05822, l(3)L1231, l(3)psg2, L2HGDH, La, lab, Lac, lace, lama, Lamp1, Lamtor1, Lamtor2, LanA, LanB1, LanB2, lap, Lap1, Lar, lark, larp, Larp4B, Las, lawc, lbe,
lbk, lbl, ldbr, lds, Leash, lectin-22C, lectin-28C, Lerp, Letm1, LeuRS-m, lgs, Lhr, lic, lig, lili, lilli, Lim1, lin, lin-52, Lint-1, Liprin-alpha, Liprin-beta, Lipt1, Lipt2, Lis-1,
Lk6, Lkb1, lmgA, lmgB, Lmpt, lncRNA:CR32027, lncRNA:CR32582, lncRNA:CR33963, lncRNA:CR34044, lncRNA:CR41257, lncRNA:CR42549, lncRNA:CR42646, lncRNA:CR42657, lncRNA:CR42861, lncRNA:CR43130, lncRNA:CR43242, lncRNA:CR43256, lncRNA:CR43431, lncRNA:CR43493, lncRNA:CR43604, lncRNA:CR43644, lncRNA:CR43650, lncRNA:CR43651, lncRNA:CR43656, lncRNA:CR43685,
lncRNA:CR43686, lncRNA:CR43765, lncRNA:CR43808, lncRNA:CR43830, lncRNA:CR43857, lncRNA:CR43900, lncRNA:CR43911, lncRNA:CR43945, lncRNA:CR43958, lncRNA:CR44032, lncRNA:CR44078, lncRNA:CR44092, lncRNA:CR44103, lncRNA:CR44127, lncRNA:CR44129, lncRNA:CR44146, lncRNA:CR44172, lncRNA:CR44209, lncRNA:CR44218, lncRNA:CR44284, lncRNA:CR44294, lncRNA:CR44299, lncRNA:CR44316, lncRNA:CR44339, lncRNA:CR44392,
lncRNA:CR44440, lncRNA:CR44441, lncRNA:CR44458, lncRNA:CR44463, lncRNA:CR44498, lncRNA:CR44503, lncRNA:CR44517, lncRNA:CR44518, lncRNA:CR44526, lncRNA:CR44536, lncRNA:CR44556, lncRNA:CR44619, lncRNA:CR44662, lncRNA:CR44679, lncRNA:CR44712, lncRNA:CR44714, lncRNA:CR44717, lncRNA:CR44726, lncRNA:CR44727, lncRNA:CR44759, lncRNA:CR44762, lncRNA:CR44763, lncRNA:CR44809, lncRNA:CR44825, lncRNA:CR44831,
lncRNA:CR44895, lncRNA:CR44904, lncRNA:CR44933, lncRNA:CR44966, lncRNA:CR44986, lncRNA:CR44994, lncRNA:CR44999, lncRNA:CR45018, lncRNA:CR45082, lncRNA:CR45181, lncRNA:CR45183, lncRNA:CR45187, lncRNA:CR45212, lncRNA:CR45215, lncRNA:CR45221, lncRNA:CR45267, lncRNA:CR45298, lncRNA:CR45352, lncRNA:CR45363, lncRNA:CR45400, lncRNA:CR45433, lncRNA:CR45444, lncRNA:CR45463, lncRNA:CR45472, lncRNA:CR45473,
lncRNA:CR45474, lncRNA:CR45582, lncRNA:CR45595, lncRNA:CR45632, lncRNA:CR45638, lncRNA:CR45639, lncRNA:CR45650, lncRNA:CR45660, lncRNA:CR45670, lncRNA:CR45684, lncRNA:CR45717, lncRNA:CR45820, lncRNA:CR45914, lncRNA:CR45936, lncRNA:CR45937, lncRNA:CR45939, lncRNA:CR45962, lncRNA:CR45973, lncRNA:CR45997, lncRNA:CR46006, lncRNA:CR46009, lncRNA:CR46064, lncRNA:CR46075, lncRNA:CR46085, lncRNA:CR46204,
lncRNA:CR46243, lncRNA:CR46257, lncRNA:CR46258, lncRNA:CR46268, lncRNA:CR46336, lncRNA:Hsromega, lncRNA:iab8, lncRNA:marge, lncRNA:yar, Lnk, Lnpk, loaf, lobo, loco, lolal, lost, LPCAT, Lpin, LpR2, Lpt, lqfR, Lrch, LRP1, Lrp4, Lrr47,
Lrrk, Lsd-1, LSm-4, Lsm10, Lsm12a, LSm7, lsn, lt, Ltn1, LTV1, lute, lva, LysB, LysRS, Lztr1, M1BP, M6, Mad, Mad1, Madm, Maf1, MAGE, mago, magu, mah,
mahe, mahj, mam, mamo, Map205, MAPk-Ak2, Mapmodulin, Marcal1, Marf1, mars, mask, Mat1, Mat89Ba, mats, Mau2, Max, mbc, MBD-R2, mbf1, Mbs, mbt, Mccc1, Mcm2, Mcm5, Mcm6,
Mcm7, Mco4, MCPH1, Mcr, Mct1, Mctp, MCTS1, MCU, Mdh1, mdu, mdy, me31B, Mec2, MED1, MED10, MED16, MED19, MED21, MED22, MED23, MED25, MED26, MED27, MED28, MED31,
MED6, MED8, MED9, Mef2, mEFG1, mEFTs, Megf8, mei-217, mei-218, mei-38, mei-P22, mei-P26, mei-S332, mei-W68, Meics, meigo, Meltrin, Membrin, Men-b, MEP-1, MESK2, MESR3, MESR6, MetRS-m, Mettl14,
Mettl5, mew, Mfap1, mfas, Mfe2, mfr, mfrn, MFS10, MFS14, MFS15, MFS16, MFS17, MFS18, MFS3, Mgat1, Mgat2, Mgat3, Mgat4a, mge, mgl, Mgtor, mh, mi, Mi-2, mia,
mib1, mib2, Mic26-27, Mical, MICAL-like, MICU1, mid, mIF2, mIF3, milt, mim, mio, mip120, mip130, mir-11182, mir-14, mir-2501, mir-303, mir-308, mir-318, mir-34, mir-3641, mir-3643, mir-3645, mir-4910,
mir-4912, mir-4918, mir-4949, mir-4955, mir-4968, mir-4974, mir-4977, mir-4978, mir-4981, mir-9377, mir-9380, mir-9384, mir-966, mir-982, mir-986, mir-994, mir-995, Miro, mirr, Mitf, Mitofilin, mkg-p, Mkk4, MKP-4, Mkp3,
Mkrn1, Mks1, Mlc-c, mld, mldr, mle, Mms19, mms4, mnb, MnM, Mnn1, Mnr, Mnt, Mob2, Mob4, Mocs1, Mocs2A, Mocs2B, mod, modSP, Moe, mof, moi, mon2, Mondo,
moody, mop, mora, morgue, Mov10, MP1, Mpc1, Mpcp2, Mpp6, Mppe, Mps1, MRG15, MrgBP, Mrgn1, mri, mrj, Mrm2, MRP, Mrp4, mRpL1, mRpL10, mRpL11, mRpL12, mRpL13, mRpL15,
mRpL16, mRpL18, mRpL2, mRpL22, mRpL23, mRpL28, mRpL3, mRpL33, mRpL34, mRpL35, mRpL4, mRpL40, mRpL41, mRpL43, mRpL47, mRpL48, mRpL50, mRpL53, mRpS10, mRpS11, mRpS14, mRpS16, mRpS17, mRpS18C, mRpS21,
mRpS23, mRpS25, mRpS26, mRpS28, mRpS29, mRpS30, mRpS6, mRpS9, mrt, MSBP, msi, msk, msl-1, msl-2, msl-3, msn, Msp300, MsrA, MTA1-like, Mtap, mtd, mTerf3, MTF-1, mtgo, mthl1,
mthl10, mthl14, mthl15, mthl2, mthl3, mthl5, mthl7, mthl9, Mtl, mtm, Mtmr6, MtnA, mTor, Mtp, Mtpalpha, MTPAP, mts, mtsh, mtSSB, mTTF, mtTFB2, mu2, mub, muc, mud,
Mul1, Mur11Da, mura, mus101, mus201, mus301, mus304, muskelin, mute, Mvb12, Mvd, Mvk, Mvl, mwh, mxt, Myb, Mybbp1A, Myc, myd, Myd88, myo, Myo31DF, MYPT-75D, mys, N,
Naa15-16, Naa20A, Naa30A, Naa60, Naa80, Nacalpha, NaCP60E, Nadk1a, Nadk1b, Nadk2, Nadsyn, Nagk, nahoda, Nak, nan, nanos, NANS, NaPi-III, Nasp, NAT1, Naus, Naxd, Naxe, Nbr, NC2alpha,
Nca, Ncc69, nclb, ncm, Ncoa6, Nct, ND-13A, ND-13B, ND-18, ND-19, ND-20, ND-24, ND-39, ND-49, ND-AGGG, ND-B14.5A, ND-B14.5B, ND-B14.7, ND-B16.6, ND-B17, ND-B18, ND-B22, ND-B8, ND-MWFE, ND-PDSW,
ND-SGDH, Ndae1, Ndc80, Ndf, Ndfip, NdufV3, neb, Neb-cGP, Nedd4, Nedd8, nej, Nelf-A, NELF-B, Nelf-E, Nemp, nemy, Neos, Nep1, Nep7, Nepl19, Nepl20, Nepl8, nero, net, NetA,
neur, Nf-YA, Nf-YB, Nf-YC, Nf1, NFAT, Nhe2, Nhe3, NHP2, NimC4, Nin, Nipped-A, Nipped-B, Nipsnap, NK7.1, NKAIN, nkd, NLaz, Nle, Nlp, nmd, Nmd3, Nmda1, nmdyn-D6, nmo,
Nmt, Nnf1a, Nnk, Noa36, noc, Noc2, Noc3, nocte, nod, noi, Non1, nonA, nonA-l, nonC, Nop10, Nop17l, nop5, Nop56, Nop60B, nopo, Nopp140, norpA, Nost, Not1, Not3,
Npc1a, Npc2a, Npc2b, Nph, Npl4, Nrg, nrv1, nrv2, Nrx-IV, Ns1, Ns2, NSD, Nse1, Nse4, Nsf2, nsl1, Nt5c, Ntan1, Ntf-2, Ntf-2r, Nthl1, NTPase, NtR, Nuak, nub,
Nubpl, NUCB1, nudC, nudE, nuf, Nuf2, Nufip, Nulp1, numb, Nup133, Nup153, Nup154, Nup205, Nup35, Nup358, Nup37, Nup43, Nup44A, Nup54, Nup58, Nup62, Nup75, Nup93-1, Nup93-2, Nup98-96,
Nurf-38, nwk, Nxf3, nxf4, Nxt1, oaf, Oat, Oatp30B, obe, Obp47b, Obp93a, Obp99b, oc, ocm, Ocrl, Oda, Odj, Oga, Ogdh, Ogg1, omd, opa, Opa1, opm, Optix,
Or67b, Or9a, Orai, orb, Orc2, Orc3, Orc4, Orc5, Orct, ORMDL, osa, Osbp, Oseg5, osi, osp, OstDelta, Ostgamma, osy, otp, ova, ox, OXA1L, oxt, oys, p120ctn,
p130CAS, p23, p24-1, p38b, p47, p53, P58IPK, P5CDh1, P5cr, P5cr-2, pAbp, pad, Paf-AHalpha, Paics, pain, Paip2, Pak, Pak3, Pal1, pall, pan, PAN2, PAN3, papi, PAPLA1,
Papss, Papst2, par-1, par-6, Parg, Paris, Parp1, pasi2, Pat1, Patj, Patr-1, Patronin, Pax, pbl, Pbp95, Pc, Pcif1, Pcl, pcm, Pcmt, PCNA, PCNA2, pcs, pcx, PDCD-5,
Pdcd4, Pde11, Pde8, Pde9, pdgy, Pdhb, Pdk, Pdk1, pdm3, Pdp1, pds5, PDZ-GEF, peb, Pect, Pef, peng, Pep, Pepck1, pes, Pex1, Pex12, Pex13, Pex14, Pex16, Pex2,
Pex3, Pex5, Pez, Pfas, Pfdn1, Pfdn5, Pfdn6, Pfk, Pfrx, Pgam5, Pgant1, Pgant3, Pgant4, Pgant6, Pgant7, Pgant9, PGAP3, PGAP5, Pgi, Pglym78, PGRP-LA, PGRP-LC, PGRP-LF, ph-d, ph-p,
Phb2, Phf7, PhKgamma, pho, Phs, phtf, phu, PI31, Pi3K21B, Pi3K68D, Pi3K92E, Pi4KIIalpha, Pi4KIIIalpha, pic, PICK1, pico, pie, Pif1, Pif1A, Pif1B, PIG-B, PIG-C, PIG-H, PIG-M, PIG-T,
PIG-U, PIG-V, PIG-Wb, PIG-Z, pigeon, pigs, Pih1D1, pim, Pink1, PIP4K, pippin, pit, pita, Pits, pix, pk, Pka-C1, Pka-C3, Pka-R1, Pka-R2, pkaap, Pkc98E, Pkn, Plc21C, Pldn,
PlexA, PlexB, pll, Plod, Plp, plum, plx, PMCA, Pmm2, Pms2, PNKP, Pnn, PNPase, pnr, pns, pnt, pnut, Poc1, pod1, poe, Pof, PolA1, PolA2, PolD3, POLDIP2,
PolE2, PolI, polo, PolQ, Polr1A, Polr1B, Polr1D, Polr1E, Polr1F, Polr1H, Polr2D, Polr2E, Polr2F, Polr2H, Polr2I, Polr2K, Polr2M, Polr3B, Polr3D, Polr3F, PolrMT, polybromo, PolZ2, Pomp, Pop1,
Pop2, Pop4, porin, POSH, Poxm, Pp1-87B, Pp1alpha-96A, Pp2A-29B, Pp2B-14D, Ppa, ppan, Ppat-Dpck, Ppcs, Pph13, ppk29, ppk5, Ppox, PPP4R2r, pps, Ppt1, Ppt2, PpV, pr, prage, PRAS40,
prd1, pre-mod(mdg4)-AB, pre-mod(mdg4)-AD, pre-mod(mdg4)-AE, pre-mod(mdg4)-C, pre-mod(mdg4)-E, pre-mod(mdg4)-U, pre-mod(mdg4)-V, pre-mod(mdg4)-W, pre-mod(mdg4)-X, pre-mod(mdg4)-Y, Prestin, prg, Prim2, primo-1, Prip, PRL-1, Proc-R, prod, promL, Prosalpha2, Prosalpha3, Prosalpha4, Prosalpha5, Prosalpha6,
Prosalpha7, Prosap, Prosbeta1, Prosbeta2R2, Prosbeta3, Prosbeta5, Prosbeta7, Prp16, Prp19, Prp3, Prp39, Prp40, Prp5, Prp8, Prps, Prx2, Prx3, Prx5, ps, Psa, Psc, Psf1, Psf2, Psf3, Psi,
Psn, psq, pst, ptc, Pten, pths, Ptip, PTP-ER, Ptp10D, Ptp52F, Ptp61F, Ptp99A, Ptpa, Ptpmeg, Ptth, Ptx1, Pu, puc, pug, pum, puml, Pur-alpha, Pus1, Pus10, put,
Pvf2, px, pxb, PXo, pyd, pygo, PyK, Pym, pyr, Pyroxd1, pzg, QIL1, qkr54B, qm, qtc, r, r-l, r2d2, Rab1, Rab10, Rab11, Rab14, Rab18, Rab2, Rab21,
Rab23, Rab26, Rab27, Rab30, Rab4, Rab5, Rab7, Rab8, Rabex-5, RabGGTa, RabX1, Rack1, Rad1, Rad23, rad50, Rad51D, Rae1, RAF2, RagC-D, Rai1, Rala, Ran, Ranbp16, RanBP3, RanBPM,
RanGAP, Rap1, RapGAP1, raptor, ras, Ras64B, raskol, Rassf, Rat1, raw, Rbbp5, Rbcn-3B, Rbfox1, Rbpn-5, Rbsn-5, Rca1, Rcc1, Rcd-1, Rcd4, Rchy1, rdgA, rdgBbeta, rdx, Reck, RecQ4,
RecQ5, red, ReepB, ref(2)P, REG, Reg-5, Regnase-1, regucalcin, Remo, rempA, Reps, REPTOR-BP, retm, RfC3, RfC38, RFeSP, rg, rgn, rgr, Rh5, Rhau, Rheb, rho-6, rho-7, Rho1,
RhoBTB, RhoGAP100F, RhoGAP15B, RhoGAP18B, RhoGAP19D, RhoGAP68F, RhoGAP71E, RhoGAP93B, RhoGAPp190, RhoGEF3, RhoGEF4, RhoU, RIC-3, ric8a, Rich, rictor, Rilpl, Rim2, rin, Rint1, RIOK2, Rip11, Ripalpha, rl, Rlip,
RluA-2, Rm62, Rme-8, RNASEK, RNaseX25, RNaseZ, Rnb, Rnf11, Rnf146, RNF220, rno, Rnp4F, RnpS1, RnrS, ro, robo1, Roc1a, Roc2, rod, Roe1, roh, Rok, rols, Rop, roq,
rost, row, RPA1, Rpe, Rpi, rpk, RpL10, RpL10Ab, RpL11, RpL13, RpL13A, RpL14, RpL15, RpL17, RpL18, RpL19, RpL21, RpL22, RpL23, RpL23A, RpL24, RpL24-like, RpL26, RpL27, RpL27A,
RpL28, RpL29, RpL3, RpL30, RpL31, RpL32, RpL34a, RpL34b, RpL35, RpL35A, RpL36, RpL36A, RpL37-1, RpL37A, RpL38, RpL4, RpL40, RpL41, RpL5, RpL6, RpL7, RpL8, RpL9, RpLP0, RpLP1,
RpLP2, Rpn1, Rpn10, Rpn11, Rpn2, Rpn3, Rpn5, Rpn6, Rpn7, Rpn8, Rpn9, Rpp20, Rpp21, RpS10a, RpS10b, RpS11, RpS13, RpS14a, RpS14b, RpS15, RpS15Aa, RpS15Ab, RpS16, RpS17, RpS19a,
RpS19b, RpS2, RpS20, RpS21, RpS23, RpS24, RpS25, RpS26, RpS27, RpS27A, RpS28a, RpS28b, RpS29, RpS30, RpS3A, RpS4, RpS5a, RpS6, RpS8, RpS9, Rpt1, Rpt2, Rpt4, Rpt5, Rpt6,
Rpt6R, Rrp42, Rrp45, Rrp46, Rrp47, Rrp5, Rrp6, Rs1, Rsbp15, Rsf1, Rsph1, rswl, Rtc1, RtcB, Rtel1, Rtf1, RtGEF, Rtnl1, Rtnl2, rtv, Rubicon, rumi, rump, rush, rut,
rux, S, S6k, S6kII, S6KL, Sac1, Saf-B, Saf6, salm, Sam-S, SamDC, Samuel, Sans, Sap-r, Sap130, Sap30, Sar1, Sara, Sarm, Sas-6, Sas10, sax, Saysd1, sba, sbb,
Sbds, Sbf, Sc2, SC35, scaf, scaf6, SCaMC, SCAP, SCAR, scaRNA:MeU5-G38, SCCRO3, SCCRO4, Sce, scf, Scgbeta, schlank, Scm, scny, SCOT, ScpX, Scr, scra, scramb1, scramb2, scrib,
Scsalpha1, ScsbetaA, ScsbetaG, scu, sd, Sdc, SdhA, Sdhaf3, SdhC, SdhD, sdk, sds22, sdt, sea, Sec20, Sec23, Sec24CD, Sec31, Sec61alpha, Sec61beta, Sec61gamma, Sec63, Sec71, Sec8, Secp43,
SecS, sei, Seipin, sel, SelG, SelR, Sem1, Sema1b, Sema2a, Sema5c, senju, sens-2, Septin1, Septin4, Serinc, SerT, sesB, Sesn, Set, Set1, Set2, Set8, Setd3, Setx, SF2,
Sf3a1, Sf3b1, Sf3b2, Sf3b6, sfl, Sfmbt, Sfp24F, Sfp26Ad, Sfxn2, Sgf29, sgg, sgll, Sgs3, Sgt1, SH3PX1, Shab, Shark, Shc, shg, shi, Shmt, shn, shot, Shrm, shtd,
sicily, sick, side-II, side-VII, sigmar, Sik3, Sil1, sima, simj, Sin1, Sin3A, sina, sip3, Sirt1, Sirt2, Sirt4, Sirt7, Sirup, siz, Sk2, skd, SKIP, Skp2, SkpA, SkpB,
sktl, sky, sl, Slbp, Slc25A46a, Slc45-1, SLC5A11, slgA, Slh, sli, slim, Slip1, SLIRP2, sll, Slmap, slmb, slmo, slo, SLO2, slp1, slpr, Slu7, slv, slx1, smash,
SMC1, SMC2, SMC5, SmD2, SmD3, SmE, SmF, smg, Smg5, Smg6, smid, smo, smp-30, Smr, Sms, SMSr, Smu1, Smyd3, Smyd4-4, Smyd5, sn, Snap24, Snap29, Snapin, sncRNA:157,
sncRNA:204, sncRNA:641, sncRNA:649, sncRNA:CR43603, snf, SNF4Agamma, Snm1, sno, Snoo, snoRNA:185, snoRNA:229, snoRNA:2R:9445205, snoRNA:2R:9445410, snoRNA:M, snoRNA:Me18S-A1576, snoRNA:Me18S-A469, snoRNA:Me18S-C1096, snoRNA:Me18S-C1366, snoRNA:Me18S-C1831, snoRNA:Me18S-C1968, snoRNA:Me18S-C419, snoRNA:Me18S-G1620, snoRNA:Me28S-A2113, snoRNA:Me28S-A774a, snoRNA:Me28S-A774b,
snoRNA:Me28S-A982a, snoRNA:Me28S-C2645a, snoRNA:Me28S-C2645b, snoRNA:Me28S-C2645c, snoRNA:Me28S-C3227a, snoRNA:Me28S-C3227b, snoRNA:Me28S-G2173, snoRNA:Me28S-G3081a, snoRNA:Me28S-G3253, snoRNA:Me28S-G3255a, snoRNA:Me28S-G980, snoRNA:Me28S-U1848, snoRNA:Me28S-U2134a, snoRNA:Me28S-U2134b, snoRNA:Me28S-U3344a, snoRNA:Or-aca2, snoRNA:Or-aca4, snoRNA:Or-aca5, snoRNA:Or-CD11a, snoRNA:Or-CD11b, snoRNA:Or-CD11c, snoRNA:Or-CD8, snoRNA:Psi18S-1275, snoRNA:Psi18S-1295, snoRNA:Psi18S-1347a,
snoRNA:Psi18S-920, snoRNA:Psi18S-996, snoRNA:Psi28S-1153, snoRNA:Psi28S-1175a, snoRNA:Psi28S-1232, snoRNA:Psi28S-2444, snoRNA:Psi28S-2648, snoRNA:Psi28S-2949, snoRNA:Psi28S-3327a, snoRNA:Psi28S-3342, snoRNA:SC35-b, snoRNA:U14:30Ea, snoRNA:U14:30Eb, snoRNA:U49:66Da, snoRNA:U49:66Db, Snp, sNPF, snRNA:LU, snRNA:U11, snRNA:U12, snRNA:U1:82Eb, snRNA:U1:95Ca, snRNA:U4:39B, snRNA:U5:63BC, snRNA:U6:96Ac,
snRNA:U7, snRNP-U1-70K, snRNP-U1-C, SNRPG, Snx1, Snx16, Snx27, Snx3, so, Socs16D, Socs36E, Sod1, sol, solo, sordd1, Sos, Sou, sowah, Sox102F, Sox14, Sox21b, SP1173, sp3, Sp7, spag,
spas, Spase12, Spase22-23, Spc105R, Spc25, spd-2, spdi, SpdS, Spec2, spen, Spf30, Spf45, spg, spi, spidey, spin, spir, spirit, Sply, Spn, spn-B, spn-F, Spn28Db, Spn42Da, Spn55B,
Spn77Bb, Spn88Ea, Spn88Eb, SPoCk, spoon, SppL, Spps, Spred, spri, sprt, Sps1, Sps2, Spt-I, Spt20, Spt3, Spt5, Spt6, Spt7, spz, sqd, sqh, Sqor, squ, sr, sra,
Sras, Src42A, Src64B, SREBP, Srg3, srl, srp, Srp14, Srp19, Srp54k, Srp68, SrpRalpha, Srrm1, srw, Srx, Sry-alpha, Sry-beta, Sry-delta, ss, Ssadh, Sse, Ssl1, ssp2, ssp3, SsRbeta,
Ssrp, sstn, Ssu72, sta, Start1, stas, Stat92E, stau, stc, stck, ste24a, step, stg, sti, Stim, Sting, Stip1, stl, Stlk, stmA, strat, Stt3B, STUB1, stwl, stx,
sty, Su(dx), Su(fu), Su(H), Su(P), su(sable), Su(Tpl), Su(var)2-10, Su(var)2-HP2, Su(var)3-3, su(w[a]), Su(z)12, Su(z)2, sub, subdued, sug, Sulf1, Sumo, sun, Sur-8, Surf4, sut1, Suv3, Svil, svp,
svr, sw, SWIP, Sws1, Swt1, sxc, Sxl, Syb, Sym, Syn2, Synd, Syngr, Synj, Syp, Syt14, Syx13, Syx16, Syx17, Syx18, Syx1A, Syx5, Syx6, Syx7, T48, tacc,
Taf1, Taf10, Taf10b, Taf11, TAF1B, TAF1C-like, Taf2, Taf3, Taf4, Taf6, Taf7, Taf8, tai, Tailor, Tak1, Taldo, Tango5, Tango6, Tango9, tank, tant, tapas, Tapdelta, Task6, Task7,
Tasp1, tau, tay, Taz, Tb, Tbc1d15-17, Tbc1d22, TBC1D5, Tbc1d8-9, Tbca, TBPH, Tcs3, Tcs5, Tctp, Tdg, Tdrd3, tef, tefu, Teh1, tej, Tektin-C, Ten-m, Tep3, Tep4, Tes,
Tet, tex, tey, TFAM, Tfb1, Tfb4, TfIIA-L, TfIIA-S, TfIIB, TfIIEalpha, TfIIEbeta, TfIIFalpha, TfIIS, Tgi, tgo, Tgs1, THADA, THG, tho2, Thor, thr, ths, Tif-IA, Tig, Tim17b,
Tim17b1, Tim23, Tim8, timeout, tin, tinc, Tip60, Tis11, tko, Tl, Tlk, Tm1, TM4SF, TM9SF2, TM9SF3, TM9SF4, Tmem131, Tmem18, Tmem214, TMEM216, Tmep, Tmf, tmod, Tmtc3, tna,
Tnpo, Tnpo-SR, Tob, toc, tok, Tollo, Tom20, Tom40, Tom7, Tomosyn, Top1, Top2, Top3alpha, Top3beta, tos, toy, TP53INP, Tpc1, Tpi, TppII, Tpr2, Tpst, Tpt, tra2, Traf4,
tral, TRAM, Trax, trbd, trbl, trc, Trc8, Treh, Trf4-1, trh, Trim9, trio, Trissin, Trl, Trm1, Trm7-32, Trmt112, Trmt61, tRNA:Ala-AGC-2-8, tRNA:Ala-CGC-1-2, tRNA:Ala-CGC-1-3, tRNA:Ala-TGC-1-1, tRNA:Arg-ACG-1-1, tRNA:Glu-TTC-1-4, tRNA:Gly-TCC-1-2,
tRNA:His-GTG-1-2, tRNA:His-GTG-1-3, tRNA:iMet-CAT-1-4, tRNA:iMet-CAT-1-5, tRNA:Leu-TAG-1-1, tRNA:Leu-TAG-1-2, tRNA:Lys-CTT-2-1Psi, tRNA:Lys-TTT-2-1, tRNA:Met-CAT-1-1, tRNA:Phe-GAA-1-4, tRNA:Phe-GAA-1-5, tRNA:Pro-CGG-2-3, tRNA:Ser-TGA-1-1, tRNA:Ser-TGA-2-1, tRNA:Thr-AGT-1-4, tRNA:Trp-CCA-2-2, tRNA:Trp-CCA-2-4, tRNA:Trp-CCA-2-6, tRNA:Tyr-GTA-1-7, tRNA:Tyr-GTA-1-8, tRNA:Val-CAC-1-1, tRNA:Val-TAC-1-1, trol, Trp1, Trpgamma,
Trpm, TrpRS, TrpRS-m, trr, trsn, trx, Trxr1, TrxT, Try29F, Ts, Tsc1, Tsen2, Tsen34, Tsf2, TSG101, tsh, Tsp, Tsp26A, Tsp39D, Tsp3A, Tsp42Ed, Tsp42Ee, Tsp42Ef, Tsp66E, Tsp86D,
Tsp96F, Tspo, tsr, Tsr1, Ttc19, Ttc7, Ttd14, Tti1, ttk, TTLL12, TTLL4A, TTLL4B, TTLL5, ttm50, ttv, tty, tub, tud, tum, tun, tup, Tusp, tut, tweek, twi,
twin, twit, twr, tws, twz, Txl, tyf, tyn, TyrRS-m, tzn, U2af38, U3-55K, U4-U6-60K, Uba1, Uba2, Uba3, Uba5, Ubc2, Ubc4, Ubc6, UbcE2H, UbcE2M, Ube3a, Ube4B, Ubi-p63E,
ubl, Ubqn, Ubr1, Ubr3, Uch-L5, Uck, udt, Uev1A, Ufc1, Ufd1, Ufd4, Ufl1, Ugalt, Ugt316A1, Ugt35D1, Uhg1, Uhg2, Uhg3, Uhg4, Uhg5, Uhg8, UK114, Ulp1, unc, unc-104,
Unc-115a, unc-119, unc-13, unc-4, unc-5, Unc-76, uncNacbeta, und, unk, unpg, Upf1, Upf2, Upf3, UQCR-11, UQCR-14, UQCR-6.4, UQCR-C1, UQCR-Q, Use1, ush, usp, Usp10, Usp12-46, Usp15-31, Usp16-45,
Usp2, Usp32, Usp39, Usp47, Usp5, Usp7, Utx, Uxs, Uxt, uzip, ValRS, Vamp7, vap, vari, vas, Vav, velo, Veneno, vers, vg, Vha100-2, Vha13, Vha14-1, Vha16-1, Vha16-5,
Vha26, Vha36-1, Vha55, Vha68-1, Vha68-2, VhaAC39-1, VhaAC45, VhaM9.7-a, VhaM9.7-b, VhaM9.7-c, VhaPPA1-1, VhaSFD, Vhl, viaf, vib, vig, vig2, vih, vimar, Vinc, vir, vir-1, vlc, Vlet, vls,
Vml, Vps11, Vps13, Vps13B, Vps13D, Vps16A, Vps2, Vps24, Vps26, Vps29, Vps33B, Vps35, Vps36, Vps39, Vps45, Vps52, Vps53, Vps8, vret, Vrp1, vsg, Vsx1, Vsx2, Vta1, vtd,
vvl, wac, wake, wap, wapl, WASp, waw, Wbp2, wcd, wcy, wdb, wde, Wdfy2, wdn, Wdr33, Wdr59, Wdr62, WDR79, Wdr92, Wee1, wek, wfs1, wg, wge, wgn,
whd, wit, wkd, wls, Wnk, woc, wrd, wrm1, wrm2, WRNexo, Wsck, wts, wuho, wun, X11L, Xbp1, xit, XNP, Xpc, Xrcc2, yellow-f, yem, Yeti, yin, yki,
Ykt6, YL-1, YME1L, Ype, yps, yrt, Ythdc1, Ythdf, ytr, yuri, ZAP3, zda, Zdhhc8, zf30C, zfh1, zfh2, Zif, Zip102B, Zip48C, Zip71B, Zip88E, Zip89B, Zip99C, ZIPIC, Ziz,
Zmynd8, Zn72D, ZnT41F, ZnT49B, ZnT77C, zpg, Zw, Zwilch, Zyx

Factor: Mlf (Myelodysplasia/myeloid leukemia factor)
